abnormal iron homeostasis
Mus musculus (genes given as human orthologs), Harmonizome dataset MPO Gene-Phenotype Associations

anomaly in the processes involved in the maintenance of an internal equilibrium of iron that normally is a cofactor in the heme of hemoglobin, myoglobin, transferrin, ferritin, and iron-containing porphyrins; it is an essential component of enzymes such as catalase, peroxidase, and various cytochromes (Mammalian Phenotype Ontology, MP_0005637)

Link: http://www.informatics.jax.org/searches/Phat.cgi?id=MP:0005637
Set type: phenotype
Association: gene-phenotype associations from phenotyping studies of knockout mice
Measurement: association by various assays depending on phenotype

Genes (88):
- ACO1 (aconitase 1)
- ADD2 (adducin 2)
- ALAS2 (5'-aminolevulinate synthase 2)
- ANK1 (ankyrin 1)
- AP2A2 (adaptor related protein complex 2 subunit alpha 2)
- AP4E1 (adaptor related protein complex 4 subunit epsilon 1)
- ATP4A (ATPase H+/K+ transporting subunit alpha)
- B2M (beta-2-microglobulin)
- BCS1L (BCS1 ubiquinol-cytochrome c reductase complex chaperone)
- BTBD9 (BTB domain containing 9)
- CAND2 (cullin associated and neddylation dissociated 2 (putative))
- CBS (cystathionine beta-synthase)
- CCKBR (cholecystokinin B receptor)
- CEBPB (CCAAT enhancer binding protein beta)
- CP (ceruloplasmin)
- CYBRD1 (cytochrome b reductase 1)
- DDHD1 (DDHD domain containing 1)
- EHD1 (EH domain containing 1)
- EIF2AK1 (eukaryotic translation initiation factor 2 alpha kinase 1)
- EPB41 (erythrocyte membrane protein band 4.1)
- EPB42 (erythrocyte membrane protein band 4.2)
- EPO (erythropoietin)
- ERFE (erythroferrone)
- EXOC6 (exocyst complex component 6)
- F10 (coagulation factor X)
- FBXL5 (F-box and leucine rich repeat protein 5)
- FBXO7 (F-box protein 7)
- FOXP3 (forkhead box P3)
- FTH1 (ferritin heavy chain 1)
- FXN (frataxin)
- GAST (gastrin)
- GATA1 (GATA binding protein 1)
- GFAP (glial fibrillary acidic protein)
- GLMP (glycosylated lysosomal membrane protein)
- HAMP (hepcidin antimicrobial peptide)
- HEPH (hephaestin)
- HFE (homeostatic iron regulator)
- HJV (hemojuvelin BMP co-receptor)
- HK1 (hexokinase 1)
- HMOX1 (heme oxygenase 1)
- HMOX2 (heme oxygenase 2)
- HNF4A (hepatocyte nuclear factor 4 alpha)
- HP (haptoglobin)
- HPX (hemopexin)
- HYAL2 (hyaluronidase 2)
- IL10 (interleukin 10)
- IREB2 (iron responsive element binding protein 2)
- JAK2 (Janus kinase 2)
- KCNE2 (potassium voltage-gated channel subfamily E regulatory subunit 2)
- KCNN4 (potassium calcium-activated channel subfamily N member 4)
- KDM7A (lysine demethylase 7A)
- KLF1 (KLF transcription factor 1)
- LTF (lactotransferrin)
- MAPKAPK2 (MAPK activated protein kinase 2)
- MYO10 (myosin X)
- NFE2L2 (NFE2 like bZIP transcription factor 2)
- NGFR (nerve growth factor receptor)
- NPTN (neuroplastin)
- PEDS1 (plasmanylethanolamine desaturase 1)
- PICALM (phosphatidylinositol binding clathrin assembly protein)
- PITX3 (paired like homeodomain 3)
- PKLR (pyruvate kinase L/R)
- PRDM4 (PR/SET domain 4)
- PRDX2 (peroxiredoxin 2)
- PRKAG1 (protein kinase AMP-activated non-catalytic subunit gamma 1)
- RASD1 (ras related dexamethasone induced 1)
- RHAG (Rh associated glycoprotein)
- RHCE (Rh blood group CcEe antigens)
- SLC11A2 (solute carrier family 11 member 2)
- SLC25A4 (solute carrier family 25 member 4)
- SLC31A1 (solute carrier family 31 member 1)
- SLC38A10 (solute carrier family 38 member 10)
- SLC39A2 (solute carrier family 39 member 2)
- SLC40A1 (solute carrier family 40 member 1)
- SPIC (Spi-C transcription factor)
- SPTA1 (spectrin alpha, erythrocytic 1)
- SPTB (spectrin beta, erythrocytic)
- STEAP3 (STEAP3 metalloreductase)
- TF (transferrin)
- TFR2 (transferrin receptor 2)
- TFRC (transferrin receptor)
- TK1 (thymidine kinase 1)
- TMPRSS6 (transmembrane serine protease 6)
- TRIB1 (tribbles pseudokinase 1)
- TRPC3 (transient receptor potential cation channel subfamily C member 3)
- TTC7A (tetratricopeptide repeat domain 7A)
- UMOD (uromodulin)
- UROS (uroporphyrinogen III synthase)
